vitamin B6 catabolic process
Schizosaccharomyces pombe, Gene Ontology annotations

The chemical reactions and pathways resulting in the breakdown of any of the vitamin B6 compounds; pyridoxal, pyridoxamine and pyridoxine and the active form, pyridoxal phosphate.

Identifier: GO:0042820
Synonyms: vitamin B6 breakdown; vitamin B6 catabolism; vitamin B6 degradation
Parent terms: is a water-soluble vitamin catabolic process; is a vitamin B6 metabolic process; is a pyridine-containing compound catabolic process
Aspect: biological process
Evidence codes: IEA electronic annotation

Genes annotated directly (1):
- plr1 (pyridoxal reductase Plr1): involved in, IEA
